Organism: Homo sapiens
Source: Harmonizome dataset PFOCR Pathway Figure Associations 2023
Set type: pathway

Genes (7):
- B3GALT4 (beta-1,3-galactosyltransferase 4)
- B4GALNT1 (beta-1,4-N-acetyl-galactosaminyltransferase 1)
- ST3GAL2 (ST3 beta-galactoside alpha-2,3-sialyltransferase 2)
- ST3GAL5 (ST3 beta-galactoside alpha-2,3-sialyltransferase 5)
- ST8SIA1 (ST8 alpha-N-acetyl-neuraminide alpha-2,8-sialyltransferase 1)
- ST8SIA3 (ST8 alpha-N-acetyl-neuraminide alpha-2,8-sialyltransferase 3)
- ST8SIA5 (ST8 alpha-N-acetyl-neuraminide alpha-2,8-sialyltransferase 5)

Gene list: PMC2082128__F7
Biosynthetic pathway for the ganglio-series of glycosphingolipids (Pathway Figure Optical Character Recognition, )
Study: PMC2082128
Link: https://pfocr.wikipathways.org/figures/PMC2082128__F7.html
